# limb development

Organism: Mus musculus
Source: Gene Ontology annotations
Aspect: biological process
Evidence codes: IDA direct assay; IEA electronic annotation; IGI genetic interaction; IMP mutant phenotype; ISO sequence orthology; ISS sequence or structural similarity

The process whose specific outcome is the progression of a limb over time, from its formation to the mature structure. A limb is an appendage of an animal used for locomotion or grasping. Examples include legs, arms or some types of fin.

Genes annotated directly (51):
- Ark2c (arkadia (RNF111) C-terminal like ring finger ubiquitin ligase 2C): acts upstream of or within, IGI with Bmpr2 PMID:23610558
- B3glct (beta-3-glucosyltransferase): acts upstream of or within, IMP PMID:31600785
- B4galnt1 (beta-1,4-N-acetyl-galactosaminyl transferase 1): acts upstream of or within, IGI with Naglu PMID:22867887
- Bbs7 (Bardet-Biedl syndrome 7): acts upstream of or within, IGI with Ift88 (results in development of limb) PMID:22228099
- Bmpr2 (bone morphogenetic protein receptor type 2): acts upstream of or within, IGI with Ark2c PMID:23610558
- Comp (cartilage oligomeric matrix protein): acts upstream of or within, IMP PMID:17588960; IMP PMID:22006726 | involved in, IEA; ISO
- Cplane2 (ciliogenesis and planar polarity effector 2): acts upstream of or within, IMP PMID:29038301
- Ctnnb1 (catenin beta 1): acts upstream of or within, IMP (results in development of forelimb) PMID:12569130; IMP (results in development of hindlimb) PMID:12569130
- Dkk1 (dickkopf WNT signaling pathway inhibitor 1): involved in, IMP PMID:18505822
- Dmd (dystrophin, muscular dystrophy): acts upstream of or within, IGI with Large1 PMID:23798567
- En1 (engrailed 1): acts upstream of or within, IMP PMID:23863478
- Fbxw4 (F-box and WD-40 domain protein 4): acts upstream of or within, IGI with Mdac PMID:8666395; IMP PMID:8666395; IMP PMID:9733575
- Fermt2 (fermitin family member 2): involved in, IMP PMID:29496737
- Fgf10 (fibroblast growth factor 10): acts upstream of or within, IMP PMID:10804187
- Fmn1 (formin 1): acts upstream of or within, IMP (occurs in limb) PMID:2997621
- Galnt3 (polypeptide N-acetylgalactosaminyltransferase 3): acts upstream of or within, IMP PMID:25107907
- Gli3 (GLI-Kruppel family member GLI3): involved in, IMP PMID:17400206
- Gpr161 (G protein-coupled receptor 161): involved in, IMP PMID:29222391
- Ift122 (intraflagellar transport 122): involved in, IMP PMID:19000668
- Ift172 (intraflagellar transport 172): acts upstream of or within, IMP (occurs in limb) PMID:18930042; IMP (occurs in forelimb) PMID:19521792; IMP (occurs in hindlimb) PMID:19521792; IMP (occurs in limb) PMID:21653639
- Ift80 (intraflagellar transport 80): acts upstream of or within, IMP PMID:26098911
- Ift88 (intraflagellar transport 88): acts upstream of or within, IGI with Bbs7 (results in development of limb) PMID:22228099
- Intu (inturned planar cell polarity protein): involved in, IMP PMID:20067783
- Irf6 (interferon regulatory factor 6): acts upstream of or within, IMP PMID:17041601
- Kremen1 (kringle containing transmembrane protein 1): involved in, IMP PMID:18505822
- Kremen2 (kringle containing transmembrane protein 2): involved in, IMP PMID:18505822
- Large1 (LARGE xylosyl- and glucuronyltransferase 1): acts upstream of or within, IGI with Dmd PMID:23798567
- Map3k20 (mitogen-activated protein kinase kinase kinase 20): involved in, IMP PMID:26755636; IEA; ISO | acts upstream of or within, IMP PMID:7957077
- Med31 (mediator complex subunit 31): acts upstream of or within, IMP (results in development of limb) PMID:20347762
- Megf8 (multiple EGF-like-domains 8): acts upstream of or within, IMP PMID:32966817
- Meox2 (mesenchyme homeobox 2): acts upstream of or within, IMP (results in development of limb) PMID:10403250
- Mir124a-1 (microRNA 124a-1): acts upstream of or within, IMP PMID:21857657
- Naglu (alpha-N-acetylglucosaminidase (Sanfilippo disease IIIB)): acts upstream of or within, IGI with B4galnt1 PMID:22867887
- Npr2 (natriuretic peptide receptor 2): involved in, IMP PMID:15572448
- Prickle1 (prickle planar cell polarity protein 1): involved in, IMP PMID:23913870
- Rara (retinoic acid receptor, alpha): acts upstream of or within, IGI with Rarg (results in development of limb) PMID:7607067 | involved in, IEA
- Rarg (retinoic acid receptor, gamma): acts upstream of or within, IGI with Rara (results in development of limb) PMID:7607067 | involved in, IMP PMID:19389355; IEA
- Rax (retina and anterior neural fold homeobox): acts upstream of or within, IMP (results in development of autopod) PMID:13970082
- Rc3h2 (ring finger and CCCH-type zinc finger domains 2): acts upstream of or within, IMP PMID:23583643
- Sall1 (spalt like transcription factor 1): involved in, ISO
- Shh (sonic hedgehog signaling molecule): acts upstream of or within, IGI with Tulp3 PMID:19223390; IMP PMID:19223390
- Slc39a1 (solute carrier family 39 (zinc transporter), member 1): acts upstream of or within, IGI with Slc39a3 PMID:16652366; IMP PMID:16652366
- Slc39a3 (solute carrier family 39 (zinc transporter), member 3): acts upstream of or within, IGI with Slc39a1 PMID:16652366
- Slc7a11 (solute carrier family 7 (cationic amino acid transporter, y+ system), member 11): acts upstream of or within, IMP PMID:21490221
- Smoc1 (SPARC related modular calcium binding 1): involved in, IMP PMID:21194678; ISO
- Spg21 (SPG21, maspardin): acts upstream of or within, IMP PMID:20661613
- Taf10 (TATA-box binding protein associated factor 10): involved in, IMP (occurs in embryo) PMID:28893950
- Tulp3 (TUB like protein 3): acts upstream of or within, IGI with Shh PMID:19223390; IMP PMID:19223390
- Vps54 (VPS54 GARP complex subunit): involved in, IMP PMID:24141020; IMP PMID:32345721
- Wnt3 (WNT family member 3): acts upstream of or within, IMP (results in development of forelimb bud apical ectodermal ridge) PMID:12569130; IMP (results in development of hindlimb bud apical ectodermal ridge) PMID:12569130
- Wnt7a (WNT family member 7A): involved in, IDA PMID:16826533

Genes annotated directly: involved in, IEA; ISO (5):
- Grem1 (gremlin 1, DAN family BMP antagonist)
- Chd7 (chromodomain helicase DNA binding protein 7)
- Lrp4 (low density lipoprotein receptor-related protein 4)
- Rspo2 (R-spondin 2)
- Nog (noggin)

Genes annotated directly: involved in, ISS (4):
- Kat2a (K(lysine) acetyltransferase 2A)
- Kat2b (K(lysine) acetyltransferase 2B)
- Rspo3 (R-spondin 3)
- Znrf3 (zinc and ring finger 3)

Genes annotated directly: involved in, IEA (4):
Hoxa13, Hoxc13, Hoxd12, Rarb

Further genes annotated to more specific terms (159):
Acd Aff3 Aldh1a2 Alx1 Alx3 Alx4 Asph Atrx B9d1 Bak1 Bax Bcl2l11 Bmp4 Bmp7 Bmpr1a Bpnt2 C2cd3 Cacna1c Chst11 Cibar1 Cnpy4 Col2a1 Col3a1 Col6a1 Cplane1
Crabp2 Cyp26b1 Dicer1 Dlx5 Dlx6 Dync2h1 Ece1 Enpp1 Errfi1 Evx2 Ext1 Fbn2 Fgf4 Fgf8 Fgf9 Fgfr1 Fgfr2 Flvcr1 Foxn1 Fras1 Frem2 Fuz Fzd6 Gas1 Gdf5
Gja1 Gja5 Gli2 Gna12 Gnaq Gnas Gpc3 Grhl2 Hand2 Hdac1 Hdac2 Hnf1a Hotair Hoxa10 Hoxa11 Hoxa9 Hoxc10 Hoxc11 Hoxd10 Hoxd11 Hoxd13 Hoxd9 Idua Ift140 Ift52
Ift54 Ihh Iqce Itga6 Itgb4 Kdf1 Lef1 Lmbr1 Lmx1b Lnpk Lrp5 Lrp6 Mbnl1 Mecom Med1 Mir23a Mks1 Mosmo Msx1 Msx2 Mustn1 Mycn Nfia Nipbl Notch1
Notch2 Osr1 Osr2 Pbx1 Pbx2 Pcnt Pcsk5 Pias4 Pitx1 Pitx2 Pkdcc Plxna2 Prkab1 Prrx1 Prrx2 Psen1 Psen2 Ptch1 Rab23 Rdh10 Reck Ror2 Rpgrip1l Rspo4 Runx2
Sall3 Sall4 Scx Sema3c Sfrp2 Shox2 Sik3 Ski Smad4 Smarca4 Sox9 Sp8 Sp9 Sulf1 Tbc1d32 Tbx2 Tbx3 Tbx4 Tbx5 Tfap2a Tfap2b Tgfb2 Tmem107 Tmem231 Trp63
Ttbk2 Twist1 Wdpcp Wdr19 Wnt5a Wnt9a Zbtb16 Zfp219 Zic3

Identifier: GO:0060173
Synonyms: paired limb/fin development
Parent terms: is a appendage development
Child terms with annotated genes: limb morphogenesis (182); nail development (10); deltoid tuberosity development (3); limb epidermis development (2)
